Organism: Homo sapiens
Source: Harmonizome dataset GO Biological Process Annotations 2023
Set type: biological process
Association: gene-biological process associations from curated gene annotations
Measurement: association by literature curation

Genes (7):
NEUROG1, OPRK1, DCANP1, TIFAB, FGF10, AQP1, PPP3CA

Gene list: regulation of saliva secretion
Any process that modulates the frequency, rate or extent of the regulated release of saliva from a cell or a tissue. (Gene Ontology, GO_0046877)
Link: http://amigo.geneontology.org/amigo/term/GO_0046877
